hsa-miR-518c-3p
Homo sapiens, DIANA-TarBase v9

Targets supported by HITS-CLIP (61):
- PRR3 (proline rich 3)
- KCNA6 (potassium voltage-gated channel subfamily A member 6)
- PTEN (phosphatase and tensin homolog)
- DST (dystonin)
- PCDHA11 (protocadherin alpha 11)
- MEF2A (myocyte enhancer factor 2A)
- PCDHA12 (protocadherin alpha 12)
- PCDHA1 (protocadherin alpha 1)
- KANSL1 (KAT8 regulatory NSL complex subunit 1)
- MAGT1 (magnesium transporter 1)
- PCDHA9 (protocadherin alpha 9)
- SPATS2L (spermatogenesis associated serine rich 2 like)
- CDC50A (cell division cycle 50 P4-ATPase accessory subunit A)
- LRRC8D (leucine rich repeat containing 8 VRAC subunit D)
- NKRF (NFKB repressing factor)
- WIZ (WIZ zinc finger)
- PCDHA4 (protocadherin alpha 4)
- TTC9 (tetratricopeptide repeat domain 9)
- PNLIPRP1 (pancreatic lipase related protein 1)
- SHPRH (SNF2 histone linker PHD RING helicase)
- PPP6C (protein phosphatase 6 catalytic subunit)
- GPR37 (G protein-coupled receptor 37)
- SSR2 (signal sequence receptor subunit 2)
- PCDHA8 (protocadherin alpha 8)
- STK38 (serine/threonine kinase 38)
- HNRNPUL1 (heterogeneous nuclear ribonucleoprotein U like 1)
- AFF4 (ALF transcription elongation factor 4)
- PCDHA13 (protocadherin alpha 13)
- ATAD2B (ATPase family AAA domain containing 2B)
- SLC30A1 (solute carrier family 30 member 1)
- ALAS1 (5'-aminolevulinate synthase 1)
- ZNF280D (zinc finger protein 280D)
- PCDHA5 (protocadherin alpha 5)
- YWHAG (tyrosine 3-monooxygenase/tryptophan 5-monooxygenase activation protein gamma)
- C5orf15 (chromosome 5 open reading frame 15)
- ARMC8 (armadillo repeat containing 8)
- SLC10A7 (solute carrier family 10 member 7)
- KIAA1671 (KIAA1671)
- PCDHA2 (protocadherin alpha 2)
- NCAPG (non-SMC condensin I complex subunit G)
- PCDHA6 (protocadherin alpha 6)
- HNRNPF (heterogeneous nuclear ribonucleoprotein F)
- PCDHAC1 (protocadherin alpha subfamily C, 1)
- FNDC3B (fibronectin type III domain containing 3B)
- PCDHA10 (protocadherin alpha 10)
- ENSG00000255330
- MTCL3 (MTCL family member 3)
- PCDHA7 (protocadherin alpha 7)
- FHL2 (four and a half LIM domains 2)
- VCP (valosin containing protein)
- FNDC3A (fibronectin type III domain containing 3A)
- FBXO21 (F-box protein 21)
- PCDHAC2 (protocadherin alpha subfamily C, 2)
- MBNL3 (muscleblind like splicing regulator 3)
- GATAD2B (GATA zinc finger domain containing 2B)
- CLTC (clathrin heavy chain)
- SLC5A3 (solute carrier family 5 member 3)
- PCDHA3 (protocadherin alpha 3)
- SERINC1 (serine incorporator 1)
- RHOBTB3 (Rho related BTB domain containing 3)
- HNRNPR (heterogeneous nuclear ribonucleoprotein R)

Targets supported by HITS-CLIP, PAR-CLIP (1):
EGR1

Targets supported by PAR-CLIP (17):
- AZIN1 (antizyme inhibitor 1)
- CDV3 (CDV3 homolog)
- CLN8 (CLN8 transmembrane ER and ERGIC protein)
- CPEB2 (cytoplasmic polyadenylation element binding protein 2)
- ELAVL1 (ELAV like RNA binding protein 1)
- ETS2 (ETS proto-oncogene 2, transcription factor)
- FAF1 (Fas associated factor 1)
- FRMD6 (FERM domain containing 6)
- HIPK3 (homeodomain interacting protein kinase 3)
- MOB1B (MOB kinase activator 1B)
- MYO1E (myosin IE)
- PRP4K (pre-mRNA processing factor kinase PRP4K)
- RBPJ (recombination signal binding protein for immunoglobulin kappa J region)
- REPS1 (RALBP1 associated Eps domain containing 1)
- RIN2 (Ras and Rab interactor 2)
- TOPBP1 (DNA topoisomerase II binding protein 1)
- ZBTB20 (zinc finger and BTB domain containing 20)
